Organism: Arabidopsis thaliana
Source: Gene Ontology annotations
Aspect: biological process
Evidence codes: IEA electronic annotation; IMP mutant phenotype

Genes annotated directly (1):
- MGT10 (magnesium (Mg) transporter 10): acts upstream of or within, IMP PMID:28989088

Genes annotated directly: involved in, IEA (20):
MGT9, MGT7, AT5G11960, AT1G71900, MGT2, AT5G09710, AT1G64150, AT5G09720, AT4G09640, MGT4, AT4G13800, AT2G21120, MGT6, AT3G23870, MGT1, MGT3, AT1G34470, MGT5, AT4G38730, AT3G26670

GO term: magnesium ion transmembrane transport
The directed movement of magnesium ion across a membrane.
Identifier: GO:1903830
Parent terms: is a magnesium ion transport; is a monoatomic cation transmembrane transport
